Organism: Xenopus laevis
Source: Gene Ontology annotations
Aspect: molecular function
Evidence codes: ISS sequence or structural similarity

Genes annotated directly (1):
- slc25a40.L (solute carrier family 25 member 40 L homeolog): enables, ISS

GO term: glutathione transmembrane transporter activity
Enables the transfer of glutathione, the tripeptide glutamylcysteinylglycine, from one side of a membrane to the other.
Identifier: GO:0034634
Parent terms: is a tripeptide transmembrane transporter activity; is a modified amino acid transmembrane transporter activity; is a sulfur compound transmembrane transporter activity
